Organism: Homo sapiens
Source: miEAA, GO Annotations indirect mature

microRNAs (72):
hsa-miR-3163, hsa-miR-7843-5p, hsa-miR-3123, hsa-miR-129-2-3p, hsa-miR-6858-3p, hsa-miR-3942-5p, hsa-miR-4778-3p, hsa-miR-6500-3p, hsa-miR-6735-5p, hsa-miR-6771-5p, hsa-miR-2467-3p, hsa-miR-129-1-3p, hsa-miR-4265, hsa-miR-5088-3p, hsa-miR-34a-5p, hsa-miR-6734-3p, hsa-miR-6863, hsa-miR-4703-5p, hsa-miR-6826-3p, hsa-miR-7160-5p, hsa-miR-6884-5p, hsa-miR-5579-3p, hsa-miR-665, hsa-miR-6074, hsa-miR-4684-5p,
hsa-miR-122-5p, hsa-miR-4755-3p, hsa-miR-4269, hsa-miR-575, hsa-miR-7977, hsa-miR-3929, hsa-miR-4645-5p, hsa-miR-4632-5p, hsa-miR-6746-5p, hsa-miR-4478, hsa-miR-29c-3p, hsa-miR-6879-5p, hsa-miR-1827, hsa-miR-3616-3p, hsa-miR-31-5p, hsa-miR-146a-5p, hsa-miR-485-5p, hsa-miR-34b-3p, hsa-miR-6715b-5p, hsa-miR-4258, hsa-miR-4418, hsa-miR-6756-3p, hsa-miR-107, hsa-miR-4496, hsa-miR-375-3p,
hsa-miR-509-3-5p, hsa-let-7c-5p, hsa-miR-6875-3p, hsa-miR-1277-5p, hsa-miR-103a-3p, hsa-miR-4673, hsa-miR-4676-5p, hsa-miR-3127-3p, hsa-miR-4296, hsa-miR-938, hsa-miR-1184, hsa-miR-3614-5p, hsa-miR-548av-3p, hsa-miR-4738-3p, hsa-miR-5690, hsa-miR-6721-5p, hsa-miR-4649-3p, hsa-miR-335-5p, hsa-miR-4436b-3p, hsa-miR-509-5p, hsa-miR-4662a-5p, hsa-miR-4322

microRNA set: neuroblast division in subventricular zone (GO:0021849)
